# Macrophage, Carotid plaque

Organism: Homo sapiens
Source: CellMarker 2.0
Tissue: Carotid plaque
Condition: normal

Marker genes (1):
- CORT (cortistatin): reported as SST2; experiment (PMID 32291511)

Cell Ontology: CL:0000235
Papers: Imaging of inflammatory cellular protagonists in human atherosclerosis: a dual-isotope SPECT approach. European journal of nuclear medicine and molecular imaging 2020 (PMID 32291511)
